Organism: Homo sapiens
Source: Orphanet rare diseases and associated genes

Associated genes (1):
- IRF2BP2 (interferon regulatory factor 2 binding protein 2): disease-causing germline mutation(s) (gain of function), PMID:27016798

Disease: Common variable immunodeficiency phenotype due to IRF2BP2 deficiency
Identifier: ORPHA:696904
Parent terms: is a Rare immune disease with inflammatory bowel disease; is a Common variable immunodeficiency phenotype due to germinal monogenic mutation
